# syndromic X-linked intellectual disability 34

Organism: Xenopus laevis
Source: Alliance of Genome Resources disease annotations
Evidence codes: IEA electronic annotation

A syndromic X-linked intellectual disability characterized by delayed psychomotor development, intellectual disability, impaired speech, dysmorphic facial features, and mild structural brain abnormalities, including thickening of the corpus callosum that has material basis in mutation in the NONO gene on chromosome Xq13.

Associated genes (1):
- nono.L (non-POU domain containing, octamer binding L homeolog): implicated via orthology, IEA based on NONO (Hsa)

Identifier: DOID:0060817
Synonyms: macrocephaly-intellectual disability-left ventricular non compaction syndrome; MENTAL RETARDATION, X-LINKED, SYNDROMIC, MIRCSOF-LANGOUET TYPE; MRXS34; MRXSML; syndromic X-linked intellectual developmental disorder 34; syndromic X-linked mental retardation 34
Parent terms: is a syndromic X-linked intellectual disability
